Organism: Caenorhabditis elegans
Source: WormEnrichr library GO Biological Process AutoRIF Predicted zscore
Set type: genes predicted for the term from their co-expression with genes already linked to it

Genes (199):
fut-8, T10G3.3, C49A9.3, got-1.2, acs-5, vha-12, Y32F6A.4, mct-4, ncs-2, ctsa-2, F21D12.3, elo-2, cpz-2, alh-6, T19D12.1, DH11.5, vha-11, enpp-1, klp-4, dpf-1, zipt-13, catp-7, glt-4, sptl-2, nhx-2,
gcy-28, camt-1, pcp-1, del-9, ncx-1, faxc-2, T16G12.1, ifbp-1, haf-4, jph-1, tyr-1, pdfr-1, ptr-14, F09B12.3, ZK121.2, ptr-24, F22E12.1, cah-5, ctsa-3.1, nep-2, pgp-3, vha-16, mlt-7, aqp-7, snf-3,
strt-10, C31H5.6, ilcr-1, ifb-1, pde-6, spig-11, nep-22, clh-1, haf-9, Y43E12A.2, egl-8, unc-9, abts-3, K11D9.3, aat-5, lgc-50, fbl-1, ampd-1, Y102A11A.3, nep-21, dlk-1, prdh-1, ncx-2, sesn-1, mlc-1,
pitp-1, tom-1, rpy-1, zzz-1, R07E3.1, F07A11.4, lbp-6, math-26, trak-1, sulp-7, ugt-17, ifc-2, ifb-2, plc-1, dgk-5, nac-3, gtl-1, unc-43, R09H10.5, Y47G6A.19, tax-6, Y54F10AM.8, C29F3.7, unc-82, C18B2.5,
lim-9, AC3.5, gta-1, asb-2, madf-9, ZC434.9, dsc-4, mrp-1, adt-2, T08B1.1, nrfl-1, pho-1, mpk-2, shl-1, slc-36.2, xdh-1, pat-12, ncr-1, kcc-2, cah-4, nep-17, ifc-1, ifp-1, T21C9.6, mct-3,
mpz-1, C05D12.3, lec-3, Y57G11A.4, cept-1, pept-3, ttr-31, glt-1, vha-5, C23H3.2, bar-1, inx-16, ceh-18, mca-2, pes-7, scav-1, vha-6, vha-20, B0303.11, itr-1, ipgm-1, act-5, mans-2, pcp-3, F40F8.4,
slc-5A12, avr-15, ugt-48, F21D5.3, gyg-1, C49A9.9, lin-18, nkb-3, F32B5.7, Y43F8B.1, hir-1, T12A7.2, F45D3.2, nep-11, mgl-2, bas-1, gas-1, F56F10.1, ifd-1, nhr-97, fbxl-4, ipp-5, ace-2, cah-3, kvs-5,
tpa-1, pde-4, kin-1, ent-4, unc-13, pept-1, srlf-32, C26D10.6, kin-2, F49E2.2, spin-1, bcat-1, rskn-2, lev-10, tyr-6, pfk-1.1, arrd-14, itx-1, saeg-1, vha-15, tmem-135, tps-1, gcp-2.1, atn-1

Gene set: amide transport (GO:0042886)
